Organism: Caenorhabditis elegans
Source: WormBase phenotype annotations (part 1 of 2)

Genes whose perturbation gives this phenotype (1242):
- F32H2.6: (RNAi) WBPaper00006510
- unc-101: (allele) WBPaper00028448
- sql-1: (allele) WBPaper00042072
- mtm-1: (allele) WBPaper00048406; (RNAi) WBPaper00040691; (RNAi) WBPaper00048406
- rpn-3: (RNAi) WBPaper00032236; (RNAi) WBPaper00041129
- arx-5: (RNAi) WBPaper00040363
- gop-2: (RNAi) WBPaper00030951; (RNAi) WBPaper00040559
- laat-1: (RNAi) WBPaper00041129
- smf-1: (RNAi) WBPaper00031384
- rps-18: (RNAi) WBPaper00006510
- pqn-36: (RNAi) WBPaper00040363
- T19E7.24: (allele) WBPaper00044390
- F17C11.14: (RNAi) WBPaper00039783
- H43E16.1: (RNAi) WBPaper00041129
- mec-6: (allele) WBPaper00030928
- xrn-1: (RNAi) WBPaper00040559
- lin-17: (allele) WBPaper00057229
- gex-3: (RNAi) WBPaper00040933
- F10C2.5 (alpha-1,2-Mannosidase): (RNAi) WBPaper00031384
- srh-49: (RNAi) WBPaper00030951
- his-53: (RNAi) WBPaper00041129
- rps-24: (RNAi) WBPaper00040559
- lgc-11 (Neur_chan_LBD domain-containing protein): (RNAi) WBPaper00031384
- tsr-1: (RNAi) WBPaper00040559
- acdh-4: (RNAi) WBPaper00040559
- cyk-4: (allele) WBPaper00040200; (RNAi) WBPaper00032405
- rod-1: (RNAi) WBPaper00032463
- nduf-9: (RNAi) WBPaper00041129
- snap-29: (RNAi) WBPaper00006510; (RNAi) WBPaper00041129
- rpl-5: (RNAi) WBPaper00006510; (RNAi) WBPaper00041129; (RNAi) WBPaper00040559
- atp-4: (RNAi) WBPaper00041129
- let-60: (RNAi) WBPaper00030951
- pha-4: (RNAi) WBPaper00040180; (RNAi) WBPaper00043981
- F01G4.6: (RNAi) WBPaper00047025
- cyn-12: (RNAi) WBPaper00040559
- lin-26: (RNAi) WBPaper00004780; (RNAi) WBPaper00041129
- glf-1: (RNAi) WBPaper00032236; (RNAi) WBPaper00041129
- mdt-17: (RNAi) WBPaper00030951
- sams-1: (RNAi) WBPaper00040386
- mdt-26: (RNAi) WBPaper00030951
- asna-1: (RNAi) WBPaper00029101
- letm-1: (RNAi) WBPaper00030951
- gspd-1: (RNAi) WBPaper00041129
- C56G2.15: (RNAi) WBPaper00031384
- rpt-6: (RNAi) WBPaper00041129
- rps-21: (RNAi) WBPaper00006510; (RNAi) WBPaper00040559
- atp-5: (RNAi) WBPaper00006510; (RNAi) WBPaper00041129
- rpn-8: (RNAi) WBPaper00006510; (RNAi) WBPaper00041129
- pcyt-1: (RNAi) WBPaper00040386
- clpp-1: (RNAi) WBPaper00035985; (RNAi) WBPaper00031084; (RNAi) WBPaper00050412
- sam-4: (RNAi) WBPaper00040689
- abtm-1: (RNAi) WBPaper00041129; (RNAi) WBPaper00038292
- sand-1 (Vacuolar fusion protein MON1 homolog): (RNAi) WBPaper00036059; (RNAi) WBPaper00036342
- mrpl-40: (RNAi) WBPaper00041129
- byn-1: (RNAi) WBPaper00040559
- htp-3: (RNAi) WBPaper00029254
- spcs-1: (RNAi) WBPaper00006510; (RNAi) WBPaper00040559
- vha-1: (RNAi) WBPaper00030951; (RNAi) WBPaper00041129; (RNAi) WBPaper00047025
- rpl-26: (RNAi) WBPaper00006510; (RNAi) WBPaper00041129
- B0250.19: (RNAi) WBPaper00006510; (RNAi) WBPaper00040559
- K11H12.13: (RNAi) WBPaper00006510
- ani-1: (RNAi) WBPaper00030951
- epg-3: (RNAi) WBPaper00041129
- vha-10: (RNAi) WBPaper00030951; (RNAi) WBPaper00041129
- rpl-15: (RNAi) WBPaper00006510
- act-5: (RNAi) WBPaper00040246
- copb-2: (RNAi) WBPaper00030951
- noah-1: (RNAi) WBPaper00041129
- frpr-10: (allele) WBPaper00035228
- vps-22: (RNAi) WBPaper00031384
- sec-20 (Sec20 C-terminal domain-containing protein): (RNAi) WBPaper00030951; (RNAi) WBPaper00041129
- sec-24.1 (Protein transport protein Sec24C): (RNAi) WBPaper00030951; (RNAi) WBPaper00041076
- cox-5B (COX5B-domain-containing protein): (RNAi) WBPaper00050142; (RNAi) WBPaper00050412
- ddl-1: (RNAi) WBPaper00040689
- rps-12: (RNAi) WBPaper00006510; (RNAi) WBPaper00040559
- frh-1: (RNAi) WBPaper00041842
- ncbp-2 (Nuclear cap-binding protein subunit 2): (RNAi) WBPaper00040559
- ccz-1: (RNAi) WBPaper00036059
- phy-2: (RNAi) WBPaper00041129
- T24C4.5: (RNAi) WBPaper00006510
- smgl-1: (RNAi) WBPaper00006510; (RNAi) WBPaper00041129
- hip-1: (RNAi) WBPaper00035420
- vit-5: (RNAi) WBPaper00042464
- mup-4: (RNAi) WBPaper00030951
- exoc-8: (RNAi) WBPaper00034726; (RNAi) WBPaper00041129
- msp-33: (RNAi) WBPaper00041129
- F56B3.4: (RNAi) WBPaper00030951
- Y44F5A.1: (RNAi) WBPaper00040559
- rpl-11.2: (RNAi) WBPaper00006510; (RNAi) WBPaper00047025
- lpr-3 (Lipocalin domain-containing protein): (RNAi) WBPaper00040559
- lpr-5: (RNAi) WBPaper00030951
- ZK973.8: (RNAi) WBPaper00038374
- nssp-4: (RNAi) WBPaper00040559
- try-3: (RNAi) WBPaper00041129
- ncr-1: (RNAi) WBPaper00036396
- hipr-1: (RNAi) WBPaper00041129
- linc-37: (RNAi) WBPaper00049772
- wdr-23: (RNAi) WBPaper00032980; (RNAi) WBPaper00036765
- crn-1: (RNAi) WBPaper00036765
- T23B3.8 (Ovule protein): (RNAi) WBPaper00041129
- W03C9.5 (PTK2): (RNAi) WBPaper00036347; (RNAi) WBPaper00031805; (RNAi) WBPaper00041129; 4 more
- rnf-126: (RNAi) WBPaper00031384
- pro-2: (RNAi) WBPaper00040559
- hmr-1: (RNAi) WBPaper00030951; (RNAi) WBPaper00036330
- wrm-1: (RNAi) WBPaper00046207
- wwp-1: (RNAi) WBPaper00041076
- tbb-2: (RNAi) WBPaper00006510; (RNAi) WBPaper00038375; (RNAi) WBPaper00041129
- E03H4.8: (RNAi) WBPaper00041129
- eif-3.G: (RNAi) WBPaper00041129
- gpd-2: (RNAi) WBPaper00047025
- F10E7.9: (RNAi) WBPaper00041129
- car-1 (Protein LSM14 homolog car-1): (RNAi) WBPaper00029322
- nekl-2: (RNAi) WBPaper00006510
- erfa-3: (RNAi) WBPaper00006510
- popl-1: (RNAi) WBPaper00040559
- sars-2: (RNAi) WBPaper00041129; (RNAi) WBPaper00040559
- efr-3: (RNAi) WBPaper00030951
- ubc-7: (RNAi) WBPaper00040559
- rpl-9: (RNAi) WBPaper00040559; (RNAi) WBPaper00047025
- szy-4: (RNAi) WBPaper00031384
- let-858: (RNAi) WBPaper00040559
- rpn-10: (RNAi) WBPaper00041269
- ZK970.t3: (RNAi) WBPaper00035985
- linc-109: (RNAi) WBPaper00030951
- egg-3: (RNAi) WBPaper00031014
- cgh-1: (RNAi) WBPaper00026922; (RNAi) WBPaper00040559
- mlt-11: (RNAi) WBPaper00006510
- zim-2: (RNAi) WBPaper00037717
- zen-4 (Kinesin-like protein): (RNAi) WBPaper00031431
- R12E2.17 (ncRNA): (RNAi) WBPaper00006510; (RNAi) WBPaper00041129
- acox-1.6: (RNAi) WBPaper00031384
- F28C6.11 (ncRNA): (RNAi) WBPaper00006510; (RNAi) WBPaper00041129
- sec-16A.2 (Protein transport protein sec16): (RNAi) WBPaper00041129
- met-2: (allele) WBPaper00050412
- cyk-1: (RNAi) WBPaper00030951
- eif-2Bepsilon: (RNAi) WBPaper00041129
- arf-5: (RNAi) WBPaper00027612; (RNAi) WBPaper00041129
- vps-39: (RNAi) WBPaper00041129; (RNAi) WBPaper00036059
- snr-4: (RNAi) WBPaper00006510; (RNAi) WBPaper00041129
- nas-38: (RNAi) WBPaper00040363
- rrsr-1: (RNAi) WBPaper00040559
- sec-15: (RNAi) WBPaper00034726; (RNAi) WBPaper00041129
- his-20: (RNAi) WBPaper00041129
- bath-4: (RNAi) WBPaper00031384
- B0280.11: (RNAi) WBPaper00041129
- C17D12.5: (RNAi) WBPaper00031384
- rme-8: (RNAi) WBPaper00006510; (RNAi) WBPaper00030951
- rps-3A: (RNAi) WBPaper00006510; (RNAi) WBPaper00041129
- hsp-75: (RNAi) WBPaper00041076
- epg-5: (allele) WBPaper00044390
- crn-5 (Exosome complex component RRP46 homolog): (RNAi) WBPaper00029254
- vit-6 (Vitellogenin-6): (RNAi) WBPaper00042464
- his-1: (RNAi) WBPaper00041129
- teg-4: (RNAi) WBPaper00006510; (RNAi) WBPaper00041129
- Y65B4A.2: (RNAi) WBPaper00030951; (RNAi) WBPaper00031384
- pdr-1: (RNAi) WBPaper00031384
- Y110A7A.25: (allele) WBPaper00048406
- pry-1: (allele) WBPaper00045179
- bus-24: (RNAi) WBPaper00030951
- eif-3.F: (RNAi) WBPaper00041129; (RNAi) WBPaper00040559
- atg-18: (allele) WBPaper00044390; (RNAi) WBPaper00040180; (RNAi) WBPaper00044390
- lpd-7: (RNAi) WBPaper00006510
- npp-3: (RNAi) WBPaper00041129
- hmp-2: (RNAi) WBPaper00030951; (RNAi) WBPaper00048594
- eat-6: (RNAi) WBPaper00040559; (RNAi) WBPaper00047025
- tmed-3: (RNAi) WBPaper00031384
- T08D2.4 (RING-type domain-containing protein): (RNAi) WBPaper00031384
- src-1: (RNAi) WBPaper00031420
- lipl-4: (RNAi) WBPaper00040180
- lin-23: (RNAi) WBPaper00041144
- cct-5: (RNAi) WBPaper00006510; (RNAi) WBPaper00041129
- hcp-3: (RNAi) WBPaper00032463
- mlt-8: (RNAi) WBPaper00006510
- rps-29: (RNAi) WBPaper00041129; (RNAi) WBPaper00040559
- chil-11: (RNAi) WBPaper00041129
- rpl-6: (RNAi) WBPaper00006510
- atp-1: (RNAi) WBPaper00006510; (RNAi) WBPaper00029254; (RNAi) WBPaper00041129
- his-28: (RNAi) WBPaper00041129
- let-767: (RNAi) WBPaper00006510; (RNAi) WBPaper00041129; (RNAi) WBPaper00047025
- sep-1: (allele) WBPaper00031064; (allele) WBPaper00040142
- T05B11.7: (RNAi) WBPaper00031805
- R53.4: (RNAi) WBPaper00041129; (RNAi) WBPaper00040559
- gipc-1 (PDZ domain-containing protein): (RNAi) WBPaper00031384
- F54E7.11: (RNAi) WBPaper00006510; (RNAi) WBPaper00040559
- C53H9.2: (RNAi) WBPaper00041129; (RNAi) WBPaper00040559
- F43G6.8: (RNAi) WBPaper00031384
- ZC434.9: (RNAi) WBPaper00040363
- top-1: (RNAi) WBPaper00041129
- pbs-4: (RNAi) WBPaper00006510; (RNAi) WBPaper00041129
- pod-2: (RNAi) WBPaper00006510; (RNAi) WBPaper00041129; (RNAi) WBPaper00040559
- Y57E12AL.6 (uncharacterized protein): (RNAi) WBPaper00032236
- pigs-1: (RNAi) WBPaper00041129
- eif-3.I: (RNAi) WBPaper00041129
- gpd-3: (RNAi) WBPaper00047025
- nobh-1: (RNAi) WBPaper00029254
- C56A3.4: (RNAi) WBPaper00031384
- npp-2: (RNAi) WBPaper00040620; (RNAi) WBPaper00040559
- scav-3: (RNAi) WBPaper00031384
- his-7: (RNAi) WBPaper00041129
- ulp-2: (RNAi) WBPaper00006510; (RNAi) WBPaper00032236; (RNAi) WBPaper00041129; 2 more
- emc-2: (RNAi) WBPaper00030951
- unc-6: (allele) WBPaper00035146; (allele) WBPaper00036484
- icln-1: (RNAi) WBPaper00030951
- nmy-2 (Myosin-11): (RNAi) WBPaper00030951
- C30H6.9: (allele) WBPaper00035985
- sec-24.2: (RNAi) WBPaper00041129
- symk-1: (RNAi) WBPaper00029254
- nstp-10: (RNAi) WBPaper00041129
- nhr-23: (RNAi) WBPaper00006510
- hmgs-1: (RNAi) WBPaper00006510; (RNAi) WBPaper00041129; (RNAi) WBPaper00040559
- rpl-7A (Large ribosomal subunit protein eL8): (RNAi) WBPaper00040559
- erfa-1: (RNAi) WBPaper00006510
- crt-1: (RNAi) WBPaper00041076
- hlh-13: (RNAi) WBPaper00006510
- tdc-1: (allele) WBPaper00048522
- pkc-3: (RNAi) WBPaper00034638; (RNAi) WBPaper00041129
- unc-97: (RNAi) WBPaper00030951
- ccdc-55: (RNAi) WBPaper00030951; (RNAi) WBPaper00040559
- W09D10.5: (RNAi) WBPaper00041129
- hrdl-1: (RNAi) WBPaper00031384
- C09D4.4: (RNAi) WBPaper00031384
- saps-1: (RNAi) WBPaper00041129
- mtch-1: (RNAi) WBPaper00029254
- vars-1: (RNAi) WBPaper00041129
- hpo-34: (RNAi) WBPaper00041129
- srxa-6: (RNAi) WBPaper00041129
- fat-6 (Delta(9)-fatty-acid desaturase fat-6): (RNAi) WBPaper00030951; (RNAi) WBPaper00041129; (RNAi) WBPaper00040559
- mdt-30: (RNAi) WBPaper00030951
- xpd-1: (RNAi) WBPaper00037879
- atad-3: (RNAi) WBPaper00030951
- bec-1: (allele) WBPaper00044390; (RNAi) WBPaper00041269; (RNAi) WBPaper00035076
- rab-7: (RNAi) WBPaper00036347; (RNAi) WBPaper00031805; (RNAi) WBPaper00041129; 4 more
- his-55: (RNAi) WBPaper00041129
- fah-1: (RNAi) WBPaper00006510
- C47A4.1: (RNAi) WBPaper00031384
- col-12: (RNAi) WBPaper00040363
- tbb-1 (Tubulin beta chain): (RNAi) WBPaper00041129
- let-716: (RNAi) WBPaper00040559
- del-5: (RNAi) WBPaper00041129
- F58F12.1: (RNAi) WBPaper00006510
- ctsa-4.1: (RNAi) WBPaper00031384
- grl-4: (RNAi) WBPaper00040363
- C06A1.9: (RNAi) WBPaper00006510; (RNAi) WBPaper00041076; (RNAi) WBPaper00041269; 1 more
- syx-5 (Putative syntaxin-5): (RNAi) WBPaper00030951; (RNAi) WBPaper00041129; (RNAi) WBPaper00040559
- dnj-7: (RNAi) WBPaper00031384
- pbs-5: (RNAi) WBPaper00006510; (RNAi) WBPaper00041129
- slo-1 (BK channel;Calcium-activated potassium channel slo-1): (allele) WBPaper00039987
- syd-2 (Liprin-alpha): (allele) WBPaper00003678
- linc-162: (RNAi) WBPaper00040363
- pbs-7: (RNAi) WBPaper00032236
- rho-1: (RNAi) WBPaper00028408; (RNAi) WBPaper00041129; (RNAi) WBPaper00044595
- kin-2: (RNAi) WBPaper00030951; (RNAi) WBPaper00040559
- rae-1 (mRNA export factor rae-1): (RNAi) WBPaper00040559
- spl-1: (RNAi) WBPaper00041129
- ttr-14 (Transthyretin-like family protein): (RNAi) WBPaper00030951
- R151.12: (RNAi) WBPaper00006510
- srg-4: (RNAi) WBPaper00041129
- ints-6: (RNAi) WBPaper00029254
- stam-1: (allele) WBPaper00030801
- snap-1: (RNAi) WBPaper00006510; (RNAi) WBPaper00030951; (RNAi) WBPaper00041129; 1 more
- atx-2: (RNAi) WBPaper00041129
- let-526: (RNAi) WBPaper00040559
- tag-322 (uncharacterized protein): (RNAi) WBPaper00031384
- rrp-8 (Ribosomal RNA-processing protein 8): (RNAi) WBPaper00040559
- sel-11: (allele) WBPaper00049977; (RNAi) WBPaper00041269
- lin-65: (allele) WBPaper00050412; (RNAi) WBPaper00050412
- san-1: (RNAi) WBPaper00032463
- alg-1: (RNAi) WBPaper00006510; (RNAi) WBPaper00040559
- flh-3: (RNAi) WBPaper00041129
- rps-5: (RNAi) WBPaper00006510; (RNAi) WBPaper00040559
- kri-1: (RNAi) WBPaper00032276
- sel-1: (allele) WBPaper00049977; (RNAi) WBPaper00041269
- cap-2 (F-actin-capping protein subunit beta): (RNAi) WBPaper00041129
- atg-7: (allele) WBPaper00044390; (RNAi) WBPaper00031384
- lin-18: (RNAi) WBPaper00036044
- F47B3.3: (RNAi) WBPaper00040363
- rpt-5: (RNAi) WBPaper00006510; (RNAi) WBPaper00041269
- ntfc-1: (RNAi) WBPaper00036765
- snx-1: (RNAi) WBPaper00031898
- rps-11: (RNAi) WBPaper00040559
- B0250.7: (RNAi) WBPaper00006510; (RNAi) WBPaper00040559
- Y65B4A.4: (RNAi) WBPaper00034726
- spdl-1: (RNAi) WBPaper00030951
- vha-12: (RNAi) WBPaper00006510; (RNAi) WBPaper00041129
- T13A10.2: (RNAi) WBPaper00031384
- F42A8.1: (RNAi) WBPaper00040559
- ran-1: (RNAi) WBPaper00006510; (RNAi) WBPaper00041129
- npp-6: (RNAi) WBPaper00041129; (RNAi) WBPaper00040620; (RNAi) WBPaper00040559
- vps-36 (Vacuolar protein-sorting-associated protein 36): (RNAi) WBPaper00031384; (RNAi) WBPaper00040559
- nmrk-1: (RNAi) WBPaper00031384
- isp-1: (RNAi) WBPaper00041842
- vps-37: (RNAi) WBPaper00030951
- ttc-4: (RNAi) WBPaper00036765
- sys-1 (Beta-catenin homolog sys-1): (RNAi) WBPaper00040559
- rplp-2.1: (RNAi) WBPaper00040559
- rpl-35: (RNAi) WBPaper00006510
- soap-1: (RNAi) WBPaper00030951
- Y24D9A.10: (RNAi) WBPaper00040559
- pars-1: (RNAi) WBPaper00041129
- lgg-1: (allele) WBPaper00044390; (RNAi) WBPaper00031384
- dbr-1: (RNAi) WBPaper00041129; (RNAi) WBPaper00040559
- vha-3: (RNAi) WBPaper00032236; (RNAi) WBPaper00047025
- pab-1: (RNAi) WBPaper00041129
- mec-9: (allele) WBPaper00030928
- Y45F10B.8: (RNAi) WBPaper00031384
- R08D7.7: (RNAi) WBPaper00041129
- ceh-6: (RNAi) WBPaper00040559
- C42C1.3: (RNAi) WBPaper00040559
- rad-51: (RNAi) WBPaper00037717
- bicd-1: (RNAi) WBPaper00041129
- cmd-1: (RNAi) WBPaper00041129
- rab-3: (allele) WBPaper00027711
- Y38F1A.2: (RNAi) WBPaper00031384
- cdt-2: (RNAi) WBPaper00030951
- dpy-23: (allele) WBPaper00031356; (RNAi) WBPaper00045530
- gsp-2: (RNAi) WBPaper00031384
- ZK632.2: (RNAi) WBPaper00031384
- scrm-1: (RNAi) WBPaper00036041
- smo-1: (RNAi) WBPaper00040559; (RNAi) WBPaper00035491
- msp-45: (RNAi) WBPaper00041129
- Y55D9A.2: (RNAi) WBPaper00031384
- sup-39 (ncRNA): (RNAi) WBPaper00031384
- repo-1: (RNAi) WBPaper00040559
- rnp-4: (RNAi) WBPaper00040559
- rpac-40: (RNAi) WBPaper00040559
- pabp-2: (RNAi) WBPaper00047025
- nxt-1: (RNAi) WBPaper00040559
- slc-25A18.1: (RNAi) WBPaper00031384
- prp-31: (RNAi) WBPaper00006510
- snr-5: (RNAi) WBPaper00006510; (RNAi) WBPaper00041129
- csn-5: (RNAi) WBPaper00036765
- sec-22: (RNAi) WBPaper00031384
- osm-5: (allele) WBPaper00028448
- snpc-4: (RNAi) WBPaper00055938
- his-54: (RNAi) WBPaper00041129
- lin-61: (RNAi) WBPaper00040559
- tba-2: (RNAi) WBPaper00006510; (RNAi) WBPaper00041129
- rpsa-1: (RNAi) WBPaper00006510
- T01H3.2 (Peroxin/Ferlin domain-containing protein): (RNAi) WBPaper00031384
- eaf-1: (allele) WBPaper00040146
- ubc-21: (RNAi) WBPaper00031384
- Y77E11A.7: (RNAi) WBPaper00040559
- ifb-1: (RNAi) WBPaper00040559
- exos-7: (RNAi) WBPaper00040559
- ostb-1: (RNAi) WBPaper00041129
- brc-1: (RNAi) WBPaper00031384
- cct-4: (RNAi) WBPaper00006510; (RNAi) WBPaper00029254; (RNAi) WBPaper00041129
- F57B9.3 (RNA helicase): (RNAi) WBPaper00006510; (RNAi) WBPaper00029254; (RNAi) WBPaper00041129
- rps-8: (RNAi) WBPaper00006510; (RNAi) WBPaper00029254
- hsp-6: (RNAi) WBPaper00006510; (RNAi) WBPaper00035985; (RNAi) WBPaper00041129
- C46H11.2 (Flavin-containing monooxygenase): (RNAi) WBPaper00041129
- epn-1: (RNAi) WBPaper00043929
- timm-23 (Mitochondrial import inner membrane translocase subunit TIM23): (RNAi) WBPaper00041370
- paxt-1: (RNAi) WBPaper00031384
- kap-1: (allele) WBPaper00028448
- tag-335: (RNAi) WBPaper00040559
- unc-45: (RNAi) WBPaper00030951
- fars-3: (RNAi) WBPaper00006510
- cdc-42: (RNAi) WBPaper00028408; (RNAi) WBPaper00030951; (RNAi) WBPaper00041129
- ncr-2: (RNAi) WBPaper00036396
- spat-3: (RNAi) WBPaper00031384
- mig-38: (RNAi) WBPaper00041129
- H41C03.1: (RNAi) WBPaper00041129
- cwc-15: (RNAi) WBPaper00030951
- rfl-1: (RNAi) WBPaper00031384
- C25A1.16: (RNAi) WBPaper00040559
- sre-55 (Serpentine Receptor, class E (Epsilon)): (RNAi) WBPaper00041129
- npp-5: (RNAi) WBPaper00040620
- nprl-3: (RNAi) WBPaper00031384
- F26E4.4: (RNAi) WBPaper00030951; (RNAi) WBPaper00040559
- vha-20: (RNAi) WBPaper00041129
- vps-13D: (RNAi) WBPaper00040559
- inf-1: (RNAi) WBPaper00006510; (RNAi) WBPaper00029254; (RNAi) WBPaper00041129
- rab-8: (allele) WBPaper00038154
- glp-4: (RNAi) WBPaper00040559
- str-161: (RNAi) WBPaper00030951
- mir-250: (RNAi) WBPaper00041269
- vha-15: (RNAi) WBPaper00006510; (RNAi) WBPaper00032236; (RNAi) WBPaper00041129
- sel-10: (RNAi) WBPaper00041144
- tba-1: (RNAi) WBPaper00006510; (RNAi) WBPaper00041129
- hid-1: (allele) WBPaper00037804
- pcf-11 (CID domain-containing protein;Polyadenylation and cleavage factor homolog 11): (RNAi) WBPaper00041129
- sar-1: (RNAi) WBPaper00030951; (RNAi) WBPaper00027612
- tkt-1 (transketolase): (RNAi) WBPaper00036765
- imb-3: (RNAi) WBPaper00006510; (RNAi) WBPaper00040559
- tag-151: (RNAi) WBPaper00040559
- eas-1: (RNAi) WBPaper00030951
- utp-14: (RNAi) WBPaper00030951; (RNAi) WBPaper00040559
- zfh-2: (RNAi) WBPaper00040559
- pph-7: (RNAi) WBPaper00006510
- rpn-6.1: (RNAi) WBPaper00006510; (RNAi) WBPaper00041129
- csn-2: (RNAi) WBPaper00036765
- rpl-13: (RNAi) WBPaper00006510; (RNAi) WBPaper00040559
- gcy-6: (RNAi) WBPaper00031384
- let-70: (RNAi) WBPaper00041129
- W01G7.4: (RNAi) WBPaper00031384
- aps-3: (RNAi) WBPaper00041129
- eef-1B.1: (RNAi) WBPaper00036765; (RNAi) WBPaper00039783
- rps-19: (RNAi) WBPaper00006510; (RNAi) WBPaper00041129; (RNAi) WBPaper00040559
- bop-1: (RNAi) WBPaper00040559
- C36B1.11: (RNAi) WBPaper00040559
- hel-1 (Spliceosome RNA helicase DDX39B homolog): (RNAi) WBPaper00006510; (RNAi) WBPaper00041129; (RNAi) WBPaper00040559
- snr-6: (RNAi) WBPaper00041129
- T08D2.5: (RNAi) WBPaper00031384
- mlt-7: (RNAi) WBPaper00006510
- ptc-3: (RNAi) WBPaper00006510
- cup-5 (Polycystin cation channel PKD1/PKD2 domain-containing protein): (allele) WBPaper00038400
- hda-1: (RNAi) WBPaper00040559
- F58B3.4: (RNAi) WBPaper00030951
- R07E4.1: (RNAi) WBPaper00031384
- his-17: (RNAi) WBPaper00041129
- syx-4: (RNAi) WBPaper00030951
- vps-34: (allele) WBPaper00044390; (RNAi) WBPaper00031384; (RNAi) WBPaper00031805; 8 more
- ccr-4: (RNAi) WBPaper00040559
- tmed-4: (RNAi) WBPaper00041129
- unc-52: (RNAi) WBPaper00029254
- ril-1: (RNAi) WBPaper00006510; (RNAi) WBPaper00041129
- let-805: (RNAi) WBPaper00030951; (RNAi) WBPaper00041129
- lir-1: (RNAi) WBPaper00006510
- ZK1127.5: (RNAi) WBPaper00040559
- ina-1: (RNAi) WBPaper00030951
- T27E4.10: (RNAi) WBPaper00031384
- elt-2: (RNAi) WBPaper00040559
- Y17G9B.4 (Peptidyl-prolyl cis-trans isomerase): (RNAi) WBPaper00031384
- spo-11: (RNAi) WBPaper00037879
- cht-6: (RNAi) WBPaper00041129
- let-413: (RNAi) WBPaper00048594
- epg-6: (allele) WBPaper00044390
- dcp-66: (RNAi) WBPaper00030951
- cct-2: (RNAi) WBPaper00006510; (RNAi) WBPaper00041129
- ced-3: (RNAi) WBPaper00031805
- ama-1: (RNAi) WBPaper00006510; (RNAi) WBPaper00031439
- wdr-62: (RNAi) WBPaper00041129
- let-607: (RNAi) WBPaper00041129
- lgc-54: (RNAi) WBPaper00041129
- vps-11: (RNAi) WBPaper00041129; (RNAi) WBPaper00036342
- thoc-2: (RNAi) WBPaper00041129
- ins-17: (RNAi) WBPaper00006510; (RNAi) WBPaper00041129
- copg-1: (RNAi) WBPaper00030951
- ntl-2.1 (NOT2/NOT3/NOT5 C-terminal domain-containing protein): (RNAi) WBPaper00041129; (RNAi) WBPaper00040559
- sap-49: (RNAi) WBPaper00006510
- skr-1: (RNAi) WBPaper00041144
- cep-1: (allele) WBPaper00041842
- snrp-200: (RNAi) WBPaper00006510; (RNAi) WBPaper00032236
- gei-13 (Gex-3-interacting protein 13): (RNAi) WBPaper00006510
- npp-4: (RNAi) WBPaper00040559
- mfap-1: (RNAi) WBPaper00041129
- M03F4.6: (RNAi) WBPaper00006510
- cct-7: (RNAi) WBPaper00006510; (RNAi) WBPaper00041129
- mrpl-4: (RNAi) WBPaper00041129
- hrpa-1: (RNAi) WBPaper00029254
- spt-16: (RNAi) WBPaper00006510; (RNAi) WBPaper00041129
- adt-3: (RNAi) WBPaper00040363
- Y19D2B.1: (RNAi) WBPaper00030951; (RNAi) WBPaper00041129
- par-5: (RNAi) WBPaper00030951; (RNAi) WBPaper00041129
- W09H1.4: (RNAi) WBPaper00041129
- vps-28: (RNAi) WBPaper00041129
- F31D4.2: (RNAi) WBPaper00040559
- ced-10: (RNAi) WBPaper00041129
- pas-4: (RNAi) WBPaper00006510; (RNAi) WBPaper00041129; (RNAi) WBPaper00041269
- Y52B11A.11: (RNAi) WBPaper00036330
- vit-3: (RNAi) WBPaper00042464
- mua-6: (RNAi) WBPaper00030951; (RNAi) WBPaper00040559
- marc-6: (RNAi) WBPaper00041076
- col-13: (RNAi) WBPaper00040363
- rfip-1: (RNAi) WBPaper00041129
- elo-5: (allele) WBPaper00047025; (RNAi) WBPaper00047025
- snu-13: (RNAi) WBPaper00006510
- C23G10.2: (RNAi) WBPaper00040559
- K11H12.12 (ncRNA): (RNAi) WBPaper00006510
- his-6: (RNAi) WBPaper00041129
- npl-4.1: (RNAi) WBPaper00041269; (RNAi) WBPaper00040559
- vps-35: (allele) WBPaper00031356; (RNAi) WBPaper00045530
- let-4: (RNAi) WBPaper00006510
- M57.2 (Geranylgeranyl transferase type-2 subunit alpha;Protein geranylgeranyltransferase type II): (RNAi) WBPaper00041129
- Y71H2AR.2: (RNAi) WBPaper00031384
- gldi-7: (RNAi) WBPaper00040559
- vps-20: (RNAi) WBPaper00030951; (RNAi) WBPaper00041129
- pat-2: (RNAi) WBPaper00030951
- cnt-1: (RNAi) WBPaper00040363
- vha-5 (V-type proton ATPase 116 kDa subunit a 2): (RNAi) WBPaper00006510; (RNAi) WBPaper00041129
- T27E4.11: (RNAi) WBPaper00031384
- rnf-5: (RNAi) WBPaper00031384; (RNAi) WBPaper00041676
- tat-5: (RNAi) WBPaper00040428
- gei-4: (RNAi) WBPaper00041129
- fasn-1: (RNAi) WBPaper00041129
- rps-9: (RNAi) WBPaper00041129
- rpl-21 (Large ribosomal subunit protein eL21): (RNAi) WBPaper00006510
- cox-6B: (allele) WBPaper00040938
- W07E11.1: (RNAi) WBPaper00031384
- dpy-5: (allele) WBPaper00005747
- ubc-6: (RNAi) WBPaper00031384
- ZK686.6 (RING-type domain-containing protein): (RNAi) WBPaper00040559
- ced-6: (RNAi) WBPaper00042428
- che-3: (allele) WBPaper00028448
- ncbp-1: (RNAi) WBPaper00040559
- let-754: (RNAi) WBPaper00047025
- cav-2: (allele) WBPaper00046406
- sna-3: (RNAi) WBPaper00041129
- daf-10: (allele) WBPaper00028448
- par-2: (RNAi) WBPaper00031431
- vps-4: (RNAi) WBPaper00006510; (RNAi) WBPaper00032236; (RNAi) WBPaper00040428; 1 more
- apg-1: (RNAi) WBPaper00006510
- disl-2: (allele) WBPaper00050727
- aps-2: (RNAi) WBPaper00045530
- spd-1: (RNAi) WBPaper00031431
- rps-15A: (RNAi) WBPaper00041129; (RNAi) WBPaper00040559
- rab-5: (RNAi) WBPaper00006510; (RNAi) WBPaper00030951; (RNAi) WBPaper00038144; 7 more
- haf-4: (RNAi) WBPaper00041129
- copz-1: (RNAi) WBPaper00030951
- dylt-1: (RNAi) WBPaper00041129
- vha-4: (RNAi) WBPaper00030951; (RNAi) WBPaper00032236; (RNAi) WBPaper00041129; 1 more
- ogt-1: (allele) WBPaper00036090
- F21H12.11: (allele) WBPaper00041558
- mon-2: (RNAi) WBPaper00031898
- pro-3: (RNAi) WBPaper00030951; (RNAi) WBPaper00040559
- C32E8.9: (RNAi) WBPaper00041129
- nhr-100: (RNAi) WBPaper00031384
- ints-7: (RNAi) WBPaper00030951
- nhr-138: (RNAi) WBPaper00031384
- dlk-1: (RNAi) WBPaper00041129
- rpb-6: (RNAi) WBPaper00040559
- F56C9.12: (RNAi) WBPaper00031384
- dve-1: (RNAi) WBPaper00050412
- let-765: (RNAi) WBPaper00030951
- cbp-1: (RNAi) WBPaper00041129
- his-19: (RNAi) WBPaper00041129
- xpo-2: (RNAi) WBPaper00006510
- copd-1: (RNAi) WBPaper00006510; (RNAi) WBPaper00040559
- pat-4: (RNAi) WBPaper00030951
- unc-77: (allele) WBPaper00031592
- W07E6.5 (G_PROTEIN_RECEP_F2_4 domain-containing protein): (RNAi) WBPaper00029254
- rha-2: (RNAi) WBPaper00040559
- sptf-3: (allele) WBPaper00040151
- rpl-11.1: (RNAi) WBPaper00041129; (RNAi) WBPaper00040559
- syf-1: (RNAi) WBPaper00006510; (RNAi) WBPaper00041129
- F30A10.9: (RNAi) WBPaper00040559
- fbf-2: (RNAi) WBPaper00040559
- unc-104: (allele) WBPaper00030754
- rps-17: (RNAi) WBPaper00041129; (RNAi) WBPaper00040559
- akt-2: (RNAi) WBPaper00036474
- ubh-1: (RNAi) WBPaper00031384
- ccnk-1: (RNAi) WBPaper00041129
- cosa-1: (allele) WBPaper00040938
- ufd-1: (RNAi) WBPaper00041269; (RNAi) WBPaper00040559
- jph-1: (RNAi) WBPaper00036041
- ruvb-1: (RNAi) WBPaper00040559
- nola-3: (RNAi) WBPaper00040559
- nhl-3: (RNAi) WBPaper00031384
- pigc-1: (RNAi) WBPaper00041129
- apm-1: (RNAi) WBPaper00040559; (RNAi) WBPaper00047025
- dli-1 (Dynein light intermediate chain): (RNAi) WBPaper00030951
- ZK970.t4: (RNAi) WBPaper00035985
- F10E9.4: (RNAi) WBPaper00040559
- tba-4: (RNAi) WBPaper00030951; (RNAi) WBPaper00041129
- sek-3: (RNAi) WBPaper00041129
- rpl-18A: (RNAi) WBPaper00006510; (RNAi) WBPaper00041129
- rpl-24: (RNAi) WBPaper00006510
- mdf-1: (RNAi) WBPaper00032463
- sftd-3 (Vesicle transport protein): (RNAi) WBPaper00031384
- C05C8.7: (RNAi) WBPaper00006510; (RNAi) WBPaper00041129; (RNAi) WBPaper00040559
- mog-5: (RNAi) WBPaper00006510; (RNAi) WBPaper00041129
- Y116A8C.50: (RNAi) WBPaper00006510
- mrpl-10: (RNAi) WBPaper00040559
- unc-94: (RNAi) WBPaper00041277
- lrp-2: (allele) WBPaper00065287
- daf-12: (RNAi) WBPaper00036396
- ndua-5: (RNAi) WBPaper00047025
- mbk-2: (RNAi) WBPaper00006311
- his-27: (RNAi) WBPaper00041129
- apm-3: (RNAi) WBPaper00041129
- vps-32.1: (RNAi) WBPaper00006510; (RNAi) WBPaper00041129
- his-63: (RNAi) WBPaper00041129
- vps-18: (allele) WBPaper00032272; (RNAi) WBPaper00041129; (RNAi) WBPaper00036342
- let-711: (RNAi) WBPaper00006510; (RNAi) WBPaper00041129
- icd-2: (RNAi) WBPaper00040559
- sec-8: (RNAi) WBPaper00034726; (RNAi) WBPaper00041129
- hif-1: (RNAi) WBPaper00038047
- F21D5.5: (RNAi) WBPaper00041129
- nkb-1 (Sodium/potassium-transporting ATPase subunit beta-1): (RNAi) WBPaper00030951
- bud-13: (RNAi) WBPaper00030951
- dyb-1: (allele) WBPaper00039987
- his-11: (RNAi) WBPaper00041129; (RNAi) WBPaper00040559
- psf-3: (RNAi) WBPaper00030951
- lov-1: (allele) WBPaper00028448
- arx-2: (RNAi) WBPaper00030951; (RNAi) WBPaper00040933
- ZK686.3: (RNAi) WBPaper00040559
- leo-1: (RNAi) WBPaper00030951
- ubc-15: (RNAi) WBPaper00031384
- rpl-10L: (RNAi) WBPaper00041129; (RNAi) WBPaper00047025
- rpl-3 (Large ribosomal subunit protein uL3): (RNAi) WBPaper00041129
- C45G7.4: (RNAi) WBPaper00031384
- par-6: (RNAi) WBPaper00030951; (RNAi) WBPaper00034638; (RNAi) WBPaper00041129; 1 more
- Y55F3BR.1: (RNAi) WBPaper00031384
- bub-1: (allele) WBPaper00033465; (RNAi) WBPaper00032463
- dnc-2: (RNAi) WBPaper00034709; (RNAi) WBPaper00041129
- rml-4: (RNAi) WBPaper00006510
- unc-8: (RNAi) WBPaper00040363
- sec-16A.1: (RNAi) WBPaper00038310
- eif-6: (RNAi) WBPaper00040559
- daf-2: (allele) WBPaper00005026; (RNAi) WBPaper00033115; (RNAi) WBPaper00036474; 8 more
- sft-4: (RNAi) WBPaper00030951; (RNAi) WBPaper00031384
- chc-1: (RNAi) WBPaper00030951; (RNAi) WBPaper00031805; (RNAi) WBPaper00041129; 3 more
- rack-1: (RNAi) WBPaper00034709; (RNAi) WBPaper00038375; (RNAi) WBPaper00041129
- acn-1: (RNAi) WBPaper00006510
- pdp-1: (RNAi) WBPaper00038374
- spg-7: (RNAi) WBPaper00006510; (RNAi) WBPaper00029254; (RNAi) WBPaper00041370; 2 more
- rpl-31: (RNAi) WBPaper00006510
- ccep-97: (RNAi) WBPaper00031384
- dnj-25: (RNAi) WBPaper00041129
- C06A5.8: (RNAi) WBPaper00031384
- lgc-46: (RNAi) WBPaper00030951
- syf-3: (RNAi) WBPaper00006510
- dyn-1 (Dynamin): (RNAi) WBPaper00030951; (RNAi) WBPaper00034638; (RNAi) WBPaper00036342
- vha-17: (RNAi) WBPaper00041129; (RNAi) WBPaper00040559; (RNAi) WBPaper00047025
- zim-3: (RNAi) WBPaper00037717

Phenotype: transgene subcellular localization variant
Any variation in the subcellular localization of a gene product produced by DNA coded for by exogenous genetic material that has been introduced into the organism compared to its expression in control animals.
Identifier: WBPhenotype:0000679
Parent terms: is a pattern of transgene expression variant
